# increased osteoclast cell number

Organism: Mus musculus (genes given as human orthologs)
Source: Harmonizome dataset MPO Gene-Phenotype Associations
Set type: phenotype
Association: gene-phenotype associations from phenotyping studies of knockout mice
Measurement: association by various assays depending on phenotype

greater than average number of the specialized phagocytic cells associated with the absorption and removal of the mineralized matrix of bone tissue (Mammalian Phenotype Ontology, MP_0004984)

Genes (54):
- AKR1A1 (aldo-keto reductase family 1 member A1)
- BGLAP (bone gamma-carboxyglutamate protein)
- CARTPT (CART prepropeptide)
- CCL13 (C-C motif chemokine ligand 13)
- CLCN7 (Cl-/H+ antiporter 7)
- CLDN18 (claudin 18)
- CLEC2D (C-type lectin domain family 2 member D)
- CNOT3 (CCR4-NOT transcription complex subunit 3)
- CTSK (cathepsin K)
- CYP19A1 (cytochrome P450 family 19 subfamily A member 1)
- DKK2 (dickkopf Wnt signaling pathway inhibitor 2)
- EBF1 (EBF transcription factor 1)
- EGR1 (early growth response 1)
- ESR1 (estrogen receptor 1)
- FARP2 (FERM, ARH/RhoGEF and pleckstrin domain protein 2)
- FBLIM1 (filamin binding LIM protein 1)
- FGFR3 (fibroblast growth factor receptor 3)
- FOSL2 (FOS like 2, AP-1 transcription factor subunit)
- GATA1 (GATA binding protein 1)
- GGT1 (gamma-glutamyltransferase 1)
- GNPTAB (N-acetylglucosamine-1-phosphate transferase subunits alpha and beta)
- GPR55 (G protein-coupled receptor 55)
- HSPG2 (heparan sulfate proteoglycan 2)
- IAPP (islet amyloid polypeptide)
- ID1 (inhibitor of DNA binding 1)
- IGHM (immunoglobulin heavy constant mu)
- IL6ST (interleukin 6 cytokine family signal transducer)
- INPP4B (inositol polyphosphate-4-phosphatase type II B)
- INPP5D (inositol polyphosphate-5-phosphatase D)
- IRAK3 (interleukin 1 receptor associated kinase 3)
- IRS1 (insulin receptor substrate 1)
- ITGB3 (integrin subunit beta 3)
- LIF (LIF interleukin 6 family cytokine)
- LIFR (LIF receptor subunit alpha)
- LRRK1 (leucine rich repeat kinase 1)
- MITF (melanocyte inducing transcription factor)
- NCOR2 (nuclear receptor corepressor 2)
- NFE2 (nuclear factor, erythroid 2)
- NLRP3 (NLR family pyrin domain containing 3)
- P2RX7 (purinergic receptor P2X 7)
- POSTN (periostin)
- SGPL1 (sphingosine-1-phosphate lyase 1)
- SH3BP2 (SH3 domain binding protein 2)
- SPP1 (secreted phosphoprotein 1)
- SQSTM1 (sequestosome 1)
- STAT1 (signal transducer and activator of transcription 1)
- TCF7 (transcription factor 7)
- TCIRG1 (T cell immune regulator 1, ATPase H+ transporting V0 subunit a3)
- THRB (thyroid hormone receptor beta)
- TNFRSF11B (TNF receptor superfamily member 11b)
- TOB2 (transducer of ERBB2, 2)
- TRPV5 (transient receptor potential cation channel subfamily V member 5)
- VCP (valosin containing protein)
- WDR1 (WD repeat domain 1)

Link: http://www.informatics.jax.org/searches/Phat.cgi?id=MP:0004984
